Organism: Homo sapiens
Source: miEAA, NPInter mature

microRNAs (15):
hsa-miR-517c-3p, hsa-miR-517-5p, hsa-miR-657, hsa-miR-3158-3p, hsa-miR-1182, hsa-miR-214-3p, hsa-miR-3198, hsa-miR-761, hsa-miR-193a-3p, hsa-miR-149-3p, hsa-miR-526b-3p, hsa-miR-412-3p, hsa-miR-1207-3p, hsa-miR-143-3p, hsa-miR-24-2-5p

microRNA set: CDK11B
